GO term: UDP-glycosyltransferase activity
Species: Arabidopsis thaliana
Database: Gene Ontology annotations
Description: Catalysis of the transfer of a glycosyl group from a UDP-sugar to a small hydrophobic molecule.
Identifier: GO:0008194
Parent terms: is a glycosyltransferase activity
Child terms with annotated genes: acetylglucosaminyltransferase activity (24); lipid-A-disaccharide synthase activity (1); glucuronosyltransferase activity (29); UDP-galactosyltransferase activity (16); UDP-glucosyltransferase activity (179); UDP-xylosyltransferase activity (12); UDP-sulfoquinovose:DAG sulfoquinovosyltransferase activity (1); polygalacturonate 4-alpha-galacturonosyltransferase activity (25); 1,4-beta-D-xylan synthase activity (5); flavonol 3-O-arabinosyltransferase activity (1); sphingolipid alpha-glucuronosyltransferase activity (1)
Aspect: molecular function
Evidence codes: IBA biological aspect of ancestor; IDA direct assay; IEA electronic annotation; IMP mutant phenotype; ISS sequence or structural similarity; TAS traceable author statement

Genes annotated directly (18):
- AT1G06000 (UDP-Glycosyltransferase superfamily protein): enables, IDA PMID:17314094; IEA
- AT4G27560 (UDP-Glycosyltransferase superfamily protein): enables, IDA PMID:27599367; IEA
- AT4G27570 (UDP-Glycosyltransferase superfamily protein): enables, IDA PMID:27599367; IEA
- AT5G03490 (UDP-Glycosyltransferase superfamily protein): enables, IMP PMID:25173843; IMP PMID:27411741; IEA
- AT5G15740 (O-fucosyltransferase family protein): enables, IDA PMID:30082766
- AT5G37950 (UDP-Glycosyltransferase superfamily protein): enables, IDA PMID:41491070; IEA
- AT5G38010 (UDP-Glycosyltransferase superfamily protein): enables, IDA PMID:41491070; IEA
- AT5G49690 (UDP-Glycosyltransferase superfamily protein): enables, IDA PMID:33387851; IEA
- DGD2 (digalactosyl diacylglycerol deficient 2): enables, IDA PMID:11696551
- DOGT1 (don-glucosyltransferase 1): enables, IDA PMID:12970342; IEA
- GT72B1 (UDP-Glycosyltransferase superfamily protein): enables, IDA PMID:12753587; IDA PMID:15678424; IDA PMID:27273756; IEA; 1 more
- HYR1 (UDP-Glycosyltransferase superfamily protein): enables, IDA PMID:17891152; IEA
- MGD1 (monogalactosyl diacylglycerol synthase 1): enables, IDA PMID:11553816; IBA
- SQD2 (sulfoquinovosyldiacylglycerol 2): enables, IDA PMID:11960029
- UGT71B6 (UDP-glucosyl transferase 71B6): enables, IDA PMID:16083885; IEA
- UGT75B1 (UDP-glucosyltransferase 75B1): enables, TAS PMID:11283335; IEA; ISS PMID:11283335
- UGT76B1 (UDP-Glycosyltransferase superfamily protein): enables, IDA PMID:33608715; IMP PMID:33608715; IEA
- UGT78D1 (UDP-glucosyl transferase 78D1): enables, IDA PMID:12900416; IEA

Genes annotated directly: enables, IEA; IBA (5):
- AT1G01390 (UDP-Glycosyltransferase superfamily protein)
- AT5G24750 (UDP-Glycosyltransferase superfamily protein)
- UGT72B3 (UDP-glucosyl transferase 72B3)
- UGT80B1 (UDP-Glycosyltransferase superfamily protein)
- SGT (UDP-Glycosyltransferase superfamily protein)

Genes annotated directly: enables, IEA (98):
UGT84A2, UGT71C3, AT4G36770, AT2G36780, AT3G21790, UGT71B5, UGT76C2, UGT76C1, AT1G51210, AT2G31790, UGT89B1, AT1G50580, UGT73B4, AT4G15270, UGT87A2, UGT71D1, UGT85A3, AT1G10400, UGT76E12, AT2G22930, AT3G46680, AT2G36970, UGT72E1, UGT73C6, UGT71B8,
UGT76D1, UGT78D3, AT2G36770, UGT71C5, UGT85A5, AT5G05890, UGT72E2, AT1G64920, AT5G53990, UGT73C2, UGT84A3, AT3G29630, AT3G02100, AT3G46690, UGT85A7, UGT72E3, AT1G05675, UGT85A1, UGT78D2, AT4G14090, AT3G22250, UGT73B3, AT2G18570, UGT74B1, UGT75B2,
IAGLU, AT4G09500, UGT74F1, UGT84B2, UGT76E11, AT2G29710, UGT73C7, AT5G65550, AT2G16890, AT5G17040, UGT84A4, UGT74F2, AT3G55700, AT3G46650, AT2G30150, UGT76E2, AT5G54010, UGT73C1, UGT85A2, UF3GT, UGT84A1, AT3G46700, AT2G28080, UGT85A4, UGT84B1,
UGT88A1, AT3G46720, UGT73B5, AT5G12890, UGT74D1, UGT71C1, AT5G38040, AT4G15260, UGT71C2, UGT71B1, AT5G14860, AT1G64910, AT5G05900, UGT73B2, AT5G05880, AT3G55710, UGT71C4, AT2G22590, UGT74E2, AT2G18560, UGT73D1, UGT76E1, UGT73B1

Further genes annotated to more specific terms (166):
GSL03, MGP4, SS2, TPS2, SS1, CSLB01, AT5G41460, GATL10, AT3G10320, CSLG2, GAUT11, GBSS1, GUT1, AT4G15240, PGSIP2, IRX9-L, SETH2, TPS4, AT3G15350, SUS5, SS4, AT2G19880, MGDC, PGSIP5, GAUT13,
SS3, AT5G14480, LGT5, LGT8, SEC, XT2, CESA6, CalS7, GATL4, SPS3F, AT3G11420, GALS1, RGXT1, AT3G27540, GolS4, AT3G01620, CSLD6, PGSIP4, SUS6, GSL11, CSLD2, CSLD5, AT2G05320, AT1G53100, AT4G00295,
URH2, PGSIP6, ATSPS4F, AT1G05280, GolS10, AT1G33250, GALT1, IRX14-L, AT1G07850, XGD1, IRX1, FRA8, CSLG1, TPS3, GSL05, TPS1, XT1, GSL09, SPS2F, GAUT1, SUS3, CESA5, XXT5, CESA4, DGD1,
CALS5, CEV1, AT3G26445, GAUT7, GolS1, GATL5, VTC5, CESA10, UNE7, GATL3, SETH1, RGXT3, XXT3, SUS4, HEXO2, CSLD3, GAUT14, PGSIP3, CSLB06, AT4G27480, EPC1, AT5G39990, GAUT12, AT5G15050, ATTPS6,
GSL8, GolS3, AT2G37730, CSLB02, GATL6, VTC2, CGL1, ATCSLB05, PGSIP1, IRX14, GAUT15, GolS7, GAUT10, GolS2, GSL04, CSLG3, AT1G67880, SPY, GolS6, MGD2, CSLD4, CESA9, AT1G61280, CSLB04, GATL7,
SPS1F, GSL12, GAUT2, XXT4, CALS1, CESA2, AT1G71070, CSLE1, QUA1, EBS1, SUS2, CSLD1, AT1G01570, AT1G73740, GUT2, AT1G12990, IRX9, AT2G39630, GolS5, SUS1, AT3G24040, CSLB03, GATL2, AT4G03340, GAUT3,
AT4G21060, GSL10, GSL1, AT2G13290, PARVUS, RGXT2, GAUT4, AT2G37585, RGP1, XYLT, CESA1, LpxB, IRX3, GAUT9, GAUT6, LGT9
